Organism: Xenopus laevis
Source: Alliance of Genome Resources disease annotations
Evidence codes: IEA electronic annotation

Associated genes (7):
- pnp.L (purine nucleoside phosphorylase L homeolog): implicated via orthology, IEA based on PNP (Hsa)
- dpys.L (dihydropyrimidinase L homeolog): implicated via orthology, IEA based on DPYS (Hsa)
- dpys.S (dihydropyrimidinase S homeolog): implicated via orthology, IEA based on DPYS (Hsa)
- pnp.S (purine nucleoside phosphorylase S homeolog): implicated via orthology, IEA based on PNP (Hsa)
- umps.L (uridine monophosphate synthetase L homeolog): implicated via orthology, IEA based on UMPS (Hsa)
- atic.S (5-aminoimidazole-4-carboxamide ribonucleotide formyltransferase/IMP cyclohydrolase S homeolog): implicated via orthology, IEA based on ATIC (Hsa)
- atic.L (5-aminoimidazole-4-carboxamide ribonucleotide formyltransferase/IMP cyclohydrolase L homeolog): implicated via orthology, IEA based on ATIC (Hsa)

Further genes annotated to more specific terms (26):
- hprt1.S (hypoxanthine phosphoribosyltransferase 1 S homeolog)
- mmp3.L (matrix metallopeptidase 3 L homeolog)
- mmp9.2.L (matrix metallopeptidase 9 gene 2 L homeolog)
- mocos.S (molybdenum cofactor sulfurase S homeolog)
- umod.3.L (uromodulin (uromucoid, Tamm-Horsfall glycoprotein), gene 3 L homeolog)
- xdh.S (xanthine dehydrogenase S homeolog)
- mmp9.S (matrix metallopeptidase 9 gene 1 S homeolog)
- abcg2.L (ATP binding cassette subfamily G member 2 (Junior blood group) L homeolog)
- ada.L (adenosine deaminase L homeolog)
- mmp2.S (matrix metallopeptidase 2 S homeolog)
- ada.S (adenosine deaminase S homeolog)
- dpyd.L (dihydropyrimidine dehydrogenase L homeolog)
- a1cf.L (APOBEC1 complementation factor L homeolog)
- hprt1.L (hypoxanthine phosphoribosyltransferase 1 L homeolog)
- abcg2.S (ATP binding cassette subfamily G member 2 (Junior blood group) S homeolog)
- aprt.L (adenine phosphoribosyltransferase L homeolog)
- mmp9.2.S (matrix metallopeptidase 9 gene 2 S homeolog)
- prps1.L (phosphoribosyl pyrophosphate synthetase 1 L homeolog)
- xrcc1.L (X-ray repair complementing defective repair in Chinese hamster cells 1 L homeolog)
- tpmt.L (thiopurine S-methyltransferase L homeolog)
- xrcc1.S (X-ray repair complementing defective repair in Chinese hamster cells 1 S homeolog)
- xdh.L (xanthine dehydrogenase L homeolog)
- nudt15.L (nudix hydrolase 15 L homeolog)
- ada.2.S (adenosine deaminase, gene 2 S homeolog)
- adsl.S (adenylosuccinate lyase S homeolog)
- adsl.L (adenylosuccinate lyase L homeolog)

Disease: purine-pyrimidine metabolic disorder
An inherited metabolic disorder involving dysfunction of purine and pyrimidine metabolism.
Identifier: DOID:653
Synonyms: inborn errors of purine-pyrimidine metabolism; purine-pyrimidine metabolism, inborn errors
Parent terms: is a inherited metabolic disorder
Child terms with annotated genes: adenylosuccinase lyase deficiency (2); orotic aciduria (1); xanthinuria (3); adenine phosphoribosyltransferase deficiency (1); poor metabolism of thiopurines (2); phosphoribosylpyrophosphate synthetase superactivity (1); gout (12); dihydropyrimidine dehydrogenase deficiency (3); Lesch-Nyhan syndrome (4); adenosine deaminase deficiency (3); purine nucleoside phosphorylase deficiency (2)
